# 647V

Organism: Homo sapiens
Source: Harmonizome dataset CCLE Cell Line Gene Mutation Profiles
Set type: cell line
Association: gene-cell line associations by mutation of gene in cell line
Measurement: gene mutation by hybrid capture sequencing

Genes (103):
- ADGRG4 (adhesion G protein-coupled receptor G4)
- AKAP12 (A-kinase anchoring protein 12)
- ALPK2 (alpha kinase 2)
- AR (androgen receptor)
- BIRC6 (baculoviral IAP repeat containing 6)
- BMX (BMX non-receptor tyrosine kinase)
- BRD4 (bromodomain containing 4)
- CACNB2 (calcium voltage-gated channel auxiliary subunit beta 2)
- CAMK2B (calcium/calmodulin dependent protein kinase II beta)
- CDK18 (cyclin dependent kinase 18)
- CDKL2 (cyclin dependent kinase like 2)
- CDKN1A (cyclin dependent kinase inhibitor 1A)
- CDKN2B (cyclin dependent kinase inhibitor 2B)
- CEP43 (centrosomal protein 43)
- CLK2 (CDC like kinase 2)
- CLTCL1 (clathrin heavy chain like 1)
- COL18A1 (collagen type XVIII alpha 1 chain)
- CREB3L2 (cAMP responsive element binding protein 3 like 2)
- CSMD3 (CUB and Sushi multiple domains 3)
- CXCL12 (C-X-C motif chemokine ligand 12)
- DNAH8 (dynein axonemal heavy chain 8)
- DST (dystonin)
- EDN1 (endothelin 1)
- EIF4B (eukaryotic translation initiation factor 4B)
- EP300 (EP300 lysine acetyltransferase)
- EPHA6 (EPH receptor A6)
- ERCC2 (ERCC excision repair 2, TFIIH core complex helicase subunit)
- FER (FER tyrosine kinase)
- FES (FES proto-oncogene, tyrosine kinase)
- FGFR3 (fibroblast growth factor receptor 3)
- FLI1 (Fli-1 proto-oncogene, ETS transcription factor)
- FLNC (filamin C)
- FN1 (fibronectin 1)
- FNBP1 (formin binding protein 1)
- FZD1 (frizzled class receptor 1)
- GRIA3 (glutamate ionotropic receptor AMPA type subunit 3)
- GRK6 (G protein-coupled receptor kinase 6)
- GRK7 (G protein-coupled receptor kinase 7)
- GUCY2C (guanylate cyclase 2C)
- ILK (integrin linked kinase)
- ISG15 (ISG15 ubiquitin like modifier)
- ITPR1 (inositol 1,4,5-trisphosphate receptor type 1)
- ITPR2 (inositol 1,4,5-trisphosphate receptor type 2)
- KDM6A (lysine demethylase 6A)
- KLK7 (kallikrein related peptidase 7)
- LATS1 (large tumor suppressor kinase 1)
- LCK (LCK proto-oncogene, Src family tyrosine kinase)
- MAF (MAF bZIP transcription factor)
- MAML3 (mastermind like transcriptional coactivator 3)
- MAP3K1 (mitogen-activated protein kinase kinase kinase 1)
- MAP3K14 (mitogen-activated protein kinase kinase kinase 14)
- MCM3AP (minichromosome maintenance complex component 3 associated protein)
- MDM4 (MDM4 regulator of p53)
- MECOM (MDS1 and EVI1 complex locus)
- MINK1 (misshapen like kinase 1)
- MST1R (macrophage stimulating 1 receptor)
- NACA (nascent polypeptide associated complex subunit alpha)
- NCAM1 (neural cell adhesion molecule 1)
- NCAPD3 (non-SMC condensin II complex subunit D3)
- NCOA3 (nuclear receptor coactivator 3)
- NOTCH4 (notch receptor 4)
- NPR1 (natriuretic peptide receptor 1)
- NUP153 (nucleoporin 153)
- OBSCN (obscurin, cytoskeletal calmodulin and titin-interacting RhoGEF)
- PAX3 (paired box 3)
- PAX5 (paired box 5)
- PDE4DIP (phosphodiesterase 4D interacting protein)
- PDGFRA (platelet derived growth factor receptor alpha)
- PDK4 (pyruvate dehydrogenase kinase 4)
- PIK3C2A (phosphatidylinositol-4-phosphate 3-kinase catalytic subunit type 2 alpha)
- PIK3C2G (phosphatidylinositol-4-phosphate 3-kinase catalytic subunit type 2 gamma)
- PIP5KL1 (phosphatidylinositol-4-phosphate 5-kinase like 1)
- PLCG1 (phospholipase C gamma 1)
- POU5F1 (POU class 5 homeobox 1)
- PRDM16 (PR/SET domain 16)
- PRKCA (protein kinase C alpha)
- PRKD1 (protein kinase D1)
- PRKD2 (protein kinase D2)
- PRKDC (protein kinase, DNA-activated, catalytic subunit)
- RAG1 (recombination activating 1)
- RASGRF1 (Ras protein specific guanine nucleotide releasing factor 1)
- RB1 (RB transcriptional corepressor 1)
- RECQL4 (RecQ like helicase 4)
- ROBO1 (roundabout guidance receptor 1)
- RPN1 (ribophorin I)
- RPS6KB2 (ribosomal protein S6 kinase B2)
- RPS6KL1 (ribosomal protein S6 kinase like 1)
- SIK3 (SIK family kinase 3)
- SLC60A1 (solute carrier family 60 member 1)
- SRF (serum response factor)
- STAG3 (STAG3 cohesin complex component)
- STIL (STIL centriolar assembly protein)
- STK31 (serine/threonine kinase 31)
- STK38L (serine/threonine kinase 38 like)
- TNFRSF17 (TNF receptor superfamily member 17)
- TP53 (tumor protein p53)
- TRIO (trio Rho guanine nucleotide exchange factor)
- TTBK1 (tau tubulin kinase 1)
- UBR5 (ubiquitin protein ligase E3 component n-recognin 5)
- VCPIP1 (valosin containing protein interacting protein 1)
- VEGFC (vascular endothelial growth factor C)
- VPS13B (vacuolar protein sorting 13 homolog B)
- ZNF423 (zinc finger protein 423)
